Organism: Homo sapiens
Source: ChEA3, GTEx co-expression library
Content: the 300 genes whose expression follows the factor's most closely across GTEx samples

Co-expressed genes (300):
ZNF28, ZNF845, ZNF816, ZNF888, ZNF813, QTRT2, ZNF765, SLC30A6, TMX1, ZBED4, PSMD5, NUP50, NIPA2, PMM2, SPTY2D1, ZNF701, CCDC92, COPB1, FAM120A, TOP1, ZNF557, AP3M1, PLPP6, PARP4, ANKRD49,
PROSER1, PGBD2, ZNF669, RBM47, DCLRE1C, DBR1, CASP3, ZNF430, FSAF1, ARL2, UMPS, PDS5A, TMEM87B, VHL, BCL10, NOB1, ZNF180, CD2AP, HNRNPF, BCDIN3D, GDI2, SIKE1, ERI3, ZNF45, ZNF852,
AQR, HPS6, CEPT1, SEC23IP, PPCS, SMCR8, CHAMP1, GATC, WDR55, TDG, ELF1, NIP7, ENTPD7, GLB1, ZNF317, SLC50A1, MGAT2, CCNJ, FASTKD3, ZNF224, ERP44, BORA, TAF2, SELENOW, NSMAF,
SRP72, SLC30A5, PGGT1B, RFT1, ATP11B, TYW5, SLC10A7, ZBTB24, HABP4, GSR, SLC67A2, CMTR2, ZNF600, YTHDF2, TM9SF2, MOB1A, NRAS, ACTR3, UTP14A, MTERF1, UTP3, KDM4A, SPG11, PKN2, FANCF,
SLX4IP, EIF3D, TM9SF1, INTS14, PRR14L, DPP3, PALB2, RMI1, PDCD2, EXO5, PRPF40A, CAPZA1, ZNF853, NANP, ALG10, TGFBRAP1, TMPPE, SPTLC1, MIS18BP1, MED23, WDR36, APEX1, MARS2, NONO, ALG10B,
GPN2, TGS1, CLP1, XRN2, DHX15, DGUOK-AS1, CD164, GTF3C2, UBE4A, METTL18, SLC39A9, TIFA, AMZ2P1, FXYD1, GALNT3, DKC1, CLINT1, LSM8, ZNF217, M6PR, SCYL3, GOLPH3L, ALG11, PTBP3, COPB2,
ABT1, ZNF428, ZNF562, CCNC, RTL8C, SMG8, CDC42, ELOA, ZNF215, RNPEP, RARS1, AFTPH, SMIM15, DARS2, ILDR1, AKTIP, ALDH18A1, GTF2H2C, NOL11, ALG6, NFE2L3, ZUP1, TCEA2, KLHL9, LRRC57,
KTI12, P4HB, IRAK4, SLC35B3, RPLP0, LRRC59, FAM91A1, EIF2S3, NDC1, VPS26C, ACAP2, GALNT7, PSME3, FAF2, NAT1, HEATR1, ZNF264, ALG2, TIMCC, SERPINE3, DNAAF9, ZNF284, ZNF780A, CANT1, ZNF561,
VPS9D1-AS1, VPS25, RSPRY1, IREB2, ZNF823, NENF, ZBTB6, MAP1LC3A, ASB7, ARFGEF1, ZNF225, MED1, SLC35A2, RAD18, POGLUT1, ST3GAL3, EIF3M, ETAA1, PTPN2, CSTF1, PRRC1, SEC24A, USP3, FAM228B, TMPO,
PPP1CA, XRCC5, ZNF619, TOR1B, TAF1B, ZNF490, SH2D4A, NFKB1, CTR9, TRIM56, DNAJC18, EVI5L, UBE2J1, MAP4, AP4B1-AS1, SLC25A24, ALG1, PGBD4, MAP6, LINS1, TM9SF4, LCMT2, FBXW2, APEX2, GNL3,
NOP14, NME6, SOBP, NOA1, HDAC11, TARS1, ZSCAN18, CASP6, SP1, ZNF670-ZNF695, PRPF38B, N4BP2, TMEM69, POP1, SRSF10, PIGN, ERGIC1, TRAF7, SLC52A2, AP1G1, SUZ12, TMED2, ALG12, PIN1, MCM9,
ZDHHC12, SRSF9, TMEM68, CLIC1, DUSP12, SMARCD3, ZNF155, MED18, OAZ2, MRE11, UGGT1, GCC1, OS9, HDAC1, PRELID3B, DPAGT1, EIF2A, AASDH, NOL8, DMWD, NGRN, RNF4, MBD2, TXNDC12, ZBTB47

Transcription factor: ZNF468 (zinc finger protein 468)
